Organism: Rattus norvegicus
Source: miEAA, miRWalk GO mature

microRNAs (1):
rno-miR-146a-5p

microRNA set: GO0031077 post embryonic camera type eye development
